# MH2 domain binding

Organism: Homo sapiens
Source: Harmonizome dataset GO Molecular Function Annotations 2023
Set type: molecular function
Association: gene-molecular function associations from curated gene annotations
Measurement: association by literature curation

Interacting selectively and non-covalently with the MH2 (MAD homology 2) domain of a protein. The MH2 domain is found at the carboxy terminus of MAD related proteins such as Smads. The MH2 domain mediates interaction with a wide variety of proteins and provides specificity and selectivity to Smad function and also is critical for mediating interactions in Smad oligomers. (Gene Ontology, GO_0035500)

Genes (2):
DDX5, HMGA2

Link: http://amigo.geneontology.org/amigo/term/GO:0035500
